# PMC9638944-gkac943 Supplemental file.pdf-2-c-MYC MYC

Organism: Homo sapiens
Source: Enrichr library Rummagene transcription factors
Set type: gene sets mined from supplementary tables of open-access papers
Resource: https://rummagene.com/

Genes (22):
FOS, MED15, MED12, EAF1, SMAD2, VDAC1, CBX4, EAF2, CDKN2A, PCNA, APOE, SKI, TAF6, BCL6, NFKB2, CDK6, CDKN2B, KLF5, MLLT3, HOXA3, KIF1B, CCND1

Study: PMC9638944
